Organism: Mus musculus
Source: Gene Ontology annotations
Aspect: molecular function
Evidence codes: IBA biological aspect of ancestor; IDA direct assay; IPI physical interaction; ISO sequence orthology; ISS sequence or structural similarity; TAS traceable author statement

Genes annotated directly (13):
- Doc2b (double C2, beta): enables, IPI with Stx4a PMID:19033398
- Gopc (golgi associated PDZ and coiled-coil motif containing): enables, ISS
- Hectd3 (HECT domain E3 ubiquitin protein ligase 3): enables, IPI with Stx8 PMID:18821010
- Napa (N-ethylmaleimide sensitive fusion protein attachment protein alpha): enables, IDA PMID:14755058; ISO
- Napb (N-ethylmaleimide sensitive fusion protein attachment protein beta): enables, IDA PMID:14755058; ISO
- Nsf (N-ethylmaleimide sensitive fusion protein): enables, IDA PMID:14755058
- Snap29 (synaptosomal-associated protein 29): enables, ISO; IBA
- Stxbp2: enables, TAS PMID:12297296; ISO
- Stxbp3: enables, IDA PMID:12297296; IPI with UniProtKB:Q08850 PMID:15690082; IPI with Stx4a PMID:17548353; ISO
- Stxbp5: enables, IPI with Stx4a (has input Stx4a) PMID:12832401; IBA
- Stxbp5l: enables, IDA PMID:21330375; IBA
- Tpcn1 (two pore channel 1): enables, IPI with UniProtKB:O70439, Stx8, Stx12 PMID:28855648
- Vamp2 (vesicle-associated membrane protein 2): enables, IPI with Stx4a PMID:17548353; ISO

Genes annotated directly: enables, ISO (33):
Tmed9, Syt3, Unc13c, Abca1, Abcc9, Septin5, Stxbp1, Sec22b, Baiap3, Stx7, Syt5, Ptpn2, Stx8, Bet1, Rab4a, Syt6, Syt1, Cacna1a, Syt4, Unc13b, Vps18, Unc13a, Stx6, Cav2, Tmed10,
Cav1, Vamp7, Golga2, Syt2, Vps11, Abl1, Syt7, Stx16

Genes annotated directly: enables, IBA; ISO (5):
- Scfd1 (Sec1 family domain containing 1)
- Snap23 (synaptosomal-associated protein 23)
- Stxbp4
- Vamp8 (vesicle-associated membrane protein 8)
- Vps52 (VPS52 GARP complex subunit)

Genes annotated directly: enables, IBA (4):
- Snap47 (synaptosomal-associated protein, 47)
- Vamp1 (vesicle-associated membrane protein 1)
- Vps54 (VPS54 GARP complex subunit)
- Vamp3 (vesicle-associated membrane protein 3)

Further genes annotated to more specific terms (10):
- Cplx1 (complexin 1)
- Cplx2 (complexin 2)
- Dapk1 (death associated protein kinase 1)
- Lrrk2 (leucine-rich repeat kinase 2)
- Myo5a (myosin VA)
- Prrt2 (proline-rich transmembrane protein 2)
- Rnf40 (ring finger protein 40)
- Slc6a4 (solute carrier family 6 (neurotransmitter transporter, serotonin), member 4)
- Snap25 (synaptosomal-associated protein 25)
- Syp (synaptophysin)

GO term: syntaxin binding
Binding to a syntaxin, a SNAP receptor involved in the docking of vesicles.
Identifier: GO:0019905
Parent terms: is a SNARE binding
Child terms with annotated genes: syntaxin-1 binding (23); syntaxin-3 binding (3)
